Organism: Homo sapiens
Source: ChEA3 tissue library, skin
Content: genes co-expressed with the factor in samples of this tissue

Co-expressed genes (300):
HIPK3, MED13, ARHGAP5, PANK3, OSBPL8, RELCH, ARAP2, ATP11B, FEM1B, SPOPL, SP3, ITPRID2, FRYL, ZNRF2, BRAF, RNF144B, ARL5A, USP12, FAM135A, STRN, FHIP1A, MAP3K2, BRWD1, PCF11, DOCK9,
RAB27B, ZNF770, KDM7A, DYRK1A, RALGAPA1, EXOC6B, FBXL3, WDFY3, ACOX1, ARHGEF12, MAP3K1, TET2, ZDHHC20, FBXO28, APPL1, RMND5A, ACAP2, HECTD1, NAB1, TIAM1, SCEL, GAB1, UBE3A, PLEKHA1, CLASP2,
AFTPH, TMEM106B, UBR3, NUFIP2, TMPRSS11F, EMB, AFF1, NIPAL1, DSG1, LNPEP, SLMAP, GALNT1, PPP4R3B, ARFGEF1, SMAD4, GPBP1L1, ZC3H12C, ELK4, VCPIP1, SACK1B, CCSER2, DSC3, ATAD2B, CLIP1, HOOK3,
RASA2, KIF13A, PPM1A, HOOK1, IQGAP1, PGAP1, SLK, PURB, CDK17, CNOT6L, TC2N, MARCHF1, ELOVL7, IL1RAP, MBOAT2, NCOA3, FEM1C, GCSAM, ATP7A, SMAD5, IPMK, DNAJB14, PERP, SNRK, TMOD3,
SLC35F5, TANC1, KLF3, EPS15, ATG2B, PLEKHF2, AHR, PELI1, SPAG9, POF1B, MIER3, DENND4C, ATL2, USP6NL, FZD6, FBXW7, CPEB4, ZNF24, ZC3H11A, GAN, FRMD4B, CPEB2, NCOA2, CYP39A1, SOS2,
RORA, LRRC8B, ABLIM1, DIP2B, MBNL3, RASAL2, TPRG1, ITGAV, JMY, MARCHF7, RAB10, AFF4, MIB1, UBN2, CFAP97, HOMER2, NOTCH2, ZBTB33, ETV3, LRBA, ZC3H6, PNRC1, TJP1, AP1AR, DLG1,
LRCH1, CDK13, HEATR5B, SESN3, YOD1, NEBL, CTDSPL2, BTAF1, DMXL1, MED13L, TMEM168, BLTP1, PPM1L, STON2, PTBP3, TMEM65, MPZL3, CD2AP, SLC35A3, EPPK1, PDZD2, MPP7, RAB11FIP1, NDFIP2, BAZ2B,
SLC30A1, DSP, NHLRC2, TRPM7, BCL2, TET3, HOPX, CUL3, ZNF460, AFDN, DICER1, FCHO2, LNX2, NAA30, PATJ, BRWD3, ASXL2, XRN1, PRKAR1A, DENND6A, AVL9, VPS4B, LMBRD2, TRAPPC8, PLEKHG1,
CLCN3, RLIM, NCKAP1, RAPGEF4, BCL11B, ZNF217, USP25, KRR1, ZNF736, ZBTB6, EXPH5, USP38, FOXO1, GRHL2, SLC19A2, RAPGEF5, GAPVD1, INTS6L, HSPA4L, ARHGAP12, MAL2, RAP2A, ZNF654, HIPK1, DOP1A,
CMPK1, DDI2, GRHL1, PLD1, C21orf91, VPS36, ZBTB34, KIF21A, TMEM154, EPC2, SELENOP, GAREM1, SCAMP1, CREBRF, FOXN2, PRRG4, PIK3CB, CAPNS2, TTC39B, CLK1, TRIM33, JAG1, SPTBN1, FOSL2, TAOK1,
MIOS, PJA2, MREG, MAST4, FER, MFSD6, WDR26, TAF4B, IL33, MCC, OXR1, LRRC1, MORC3, CAST, FBXO45, SH3BGRL2, ANKRD13C, SMCHD1, LPAR6, ANKRD50, SLC44A1, MGAT4A, HYCC2, GRIP1, YPEL2,
ITGA9, JAK2, CMTM6, KLF5, RLF, FGD4, SDR16C5, CRYBG3, FRS2, GABPA, SCYL2, RNF149, ZNF658, PPP1R2, LIPN, MON2, AADACL2, PIK3CA, ABCA5, OGA, CCDC186, CLINT1, MXI1, CCSAP, PTGER3

Transcription factor: BACH1 (BTB domain and CNC homolog 1)
